Organism: Schizosaccharomyces pombe
Source: PomBase single-locus phenotype annotations

Genes whose perturbation gives this phenotype (9):
- arg1 (acetylornithine aminotransferase): arg1delta (deletion, cell growth assay) PMID:20435771
- ctr4 (Cu(2+) transporter complex subunit Ctr4): ctr4delta (deletion, cell growth assay) PMID:10593913
- cuf1 (Cu-sensing transcription factor Cuf1): cuf1delta (deletion, cell growth assay) PMID:10593913
- fio1 (Fe transporter/Cu oxidase Fio1): fio1delta (deletion, cell growth assay) PMID:35079912
- fra2 (iron-sensor Fra2): fra2delta (deletion, cell growth assay) PMID:25806539; fra2delta (deletion, cell growth assay) PMID:24897379
- frp1 (Fe(3+)-chelate reductase Frp1): frp1delta (deletion, cell growth assay) PMID:35079912
- fxn1 (frataxin): fxn1delta (deletion, cell growth assay) PMID:23115244
- grx4 (CIA machinery monothiol glutaredoxin Grx4): grx4delta (deletion, cell growth assay) PMID:25806539
- php4 (CCAAT-binding factor complex repressor Php4): php4delta (deletion, cell growth assay) PMID:23115244; php4delta (deletion, cell growth assay) PMID:25806539; php4delta (deletion, cell growth assay) PMID:38272226; 1 more

Phenotype: sensitive to iron ion starvation
A cell phenotype observed in the vegetative growth phase of the life cycle in which cells show increased sensitivity to iron ion starvation.
Identifier: FYPO:0002015
Synonyms: decreased growth during cellular response to iron ion starvation; decreased vegetative cell population growth during cellular response to iron ion starvation; hypersensitive to iron ion starvation; sensitive to iron ion depletion; sensitive to iron ion deprivation; sensitive to iron ion starvation during vegetative growth
Parent terms: is a sensitive to stress during vegetative growth
